Organism: Homo sapiens
Source: Harmonizome dataset DisGeNET Gene-Disease Associations
Set type: disease
Association: gene-disease associations curated from genetic association studies
Measurement: genetic association by data aggregation from genome-wide association and other genetic association studies

Genes (11):
- ARSD (arylsulfatase D)
- DES (desmin)
- FLT4 (fms related receptor tyrosine kinase 4)
- FOXC2 (forkhead box C2)
- HRAS (HRas proto-oncogene, GTPase)
- KDR (kinase insert domain receptor)
- LYVE1 (lymphatic vessel endothelial hyaluronan receptor 1)
- MPI (mannose phosphate isomerase)
- RNF31 (ring finger protein 31)
- VEGFA (vascular endothelial growth factor A)
- VEGFC (vascular endothelial growth factor C)

Gene list: Lymphangiectasis
Link: https://www.disgenet.org/browser/0/1/0/C0024214
